Gene list: microtubule polymerization (GO:0046785)
Species: Caenorhabditis elegans
Database: WormEnrichr library Coexpression Predicted GO Biological Process 2018
Set type: genes predicted for the term from their co-expression with genes already linked to it

Genes (166):
aap-1, acr-5, adss-1, alkb-8, ama-1, apc-1, apc-17, atl-1, C01F1.6, catp-6, chc-1, cin-4, ckk-1, ckr-2, cku-70, clk-2, coh-4, csr-1, cua-1, cyld-1, daf-2, daf-4, daf-5, ddb-1, dhc-1,
dkf-2, dna-2, dop-6, drp-1, eel-1, efa-6, efk-1, efl-2, egl-4, F22G12.4, F25G6.9, F26F2.7, F30F8.10, F46F11.1, F52C6.3, F54C9.7, figl-1, gap-3, gcy-19, gei-17, gla-3, glo-2, gly-14, gop-1, hcp-1,
hecd-1, hipr-1, hmp-2, hpo-11, hrde-1, hsp-90, htp-3, ikke-1, ints-1, ints-2, itsn-1, jnk-1, K10C3.5, K11H12.9, K12D12.5, kin-18, kin-4, klp-18, klp-19, lars-1, lat-1, let-363, let-711, let-765, let-99,
lex-1, lgc-30, lgc-31, lin-13, lin-41, M04F3.5, mdt-17, mec-14, mel-28, mep-1, met-2, mlst-8, mod-5, mre-11, msh-6, mtm-3, mtm-6, mut-14, mut-7, nhl-2, nmy-2, nos-1, npp-10, npp-14, npp-21,
npp-6, npp-9, npr-14, nprt-1, nra-1, nrde-2, nurf-1, nxf-1, ocrl-1, olrn-1, osm-3, par-3, par-4, pcf-11, pde-2, pde-3, phka-1, phkb-1, pmr-1, pole-1, polq-1, prg-1, psme-4, R05D3.12, rabx-5,
rde-1, rin-1, rod-1, rpn-2, rrf-2, rrf-3, scc-2, sep-1, set-9, sinh-1, skn-1, smc-4, smg-1, smg-3, smk-1, snf-6, snrp-200, ssl-1, tag-151, tat-3, tbc-17, tbc-8, top-3B, tra-2, trr-1,
ttc-7, ubr-1, unc-16, unc-26, unc-34, unc-40, vab-1, vps-11, vps-15, vps-50, vps-51, wrn-1, xpo-1, Y40B10A.9, znfx-1, zyg-8
